P2Y purinoceptor 1 (P2RY1)
Therapeutic Target Database, literature-reported target

Gene: P2RY1
Synonyms: P2Y1; P2Y(1) receptor; P2RY1; Adenosine P2Y1 receptor
Class: GPCR rhodopsin
Function: Receptor for extracellular adenine nucleotides such as ATP and ADP. In platelets binding to ADP leads to mobilization of intracellular calcium ions via activation of phospholipase C, a change in platelet shape, and probably to platelet aggregation.

Drugs by highest clinical status
Investigative: [35S]ADPbetaS (agonist); MRS2298 (antagonist); MRS2500 (antagonist); 2,2'-pyridylisatogen tosylate (modulator (allosteric modulator)); PMID23368907C16  (antagonist); MRS2950 (antagonist); MRS2279 (antagonist); 1-(3,4-dichlorophenyl)-3-(3,5-dichlorophenyl)urea (inhibitor); N-(6)-methyl-2'-deoxyadenosine-3',5'-bisphosphate (antagonist); PMID22873688C3a (agonist); MRS2496 (antagonist); BMS compound 4c (antagonist); PMID18445527C11  (antagonist); dATPalphaS (agonist); GlaxoSmithKline compound 6i (antagonist); [32P]MRS2500 (antagonist); MRS2365 (agonist); GlaxoSmithKline compound 5h (antagonist); MRS-2179 (antagonist); 2-Cl-ADP(alpha-BH3) (agonist); 2-chloroadenosine-5-triphosphate (antagonist); adenosine-3'-5'-bisphosphate (antagonist); PMID18445527C67  (antagonist); A2P5P (antagonist); 2',3'-ddATP (agonist); PPADS (antagonist); 2MeSADP (agonist); ATPgammaS (agonist); 2MeSATP (agonist); adenosine diphosphate (agonist)
